Organism: Homo sapiens
Source: Alliance of Genome Resources disease annotations
Evidence codes: IAGP association of genotype and phenotype

Associated genes (1):
- TNFRSF9 (TNF receptor superfamily member 9): implicated, IAGP

Disease: immunodeficiency 109
A primary immunodeficiency disease that is characterized by onset of recurrent sinopulmonary infections in childhood and that has material basis in homozygous mutation in the TNFRSF9 gene on chromosome 1p36.
Identifier: DOID:0061078
Synonyms: IMD109; immunodeficiency-109 with EBV-induced lymphoproliferation; immunodeficiency-109 with Epstein-Barr virus (EBV)-induced lymphoproliferation; immunodeficiency 109 with lymphoproliferation
Parent terms: is a autosomal recessive disease; is a primary immunodeficiency disease
